Organism: Schizosaccharomyces pombe
Source: PomBase single-locus phenotype annotations

Genes whose perturbation gives this phenotype (25):
- adh1 (alcohol dehydrogenase Adh1): adh1delta (deletion, cell viability assay) PMID:34984977
- SPOM_SPCC63.06 (WD repeat-containing protein): wdr89delta (deletion, cell growth assay) PMID:34984977
- rsv2 (DNA-binding transcription factor Rsv2): rsv2delta (deletion, cell viability assay) PMID:34984977
- shd1 (Sla1 family protein Shd1): shd1delta (deletion, cell viability assay) PMID:34984977
- gpd1 (glycerol-3-phosphate dehydrogenase Gpd1): gpd1delta (deletion, cell growth assay) PMID:34984977
- pka1 (cAMP-dependent protein kinase catalytic subunit Pka1): pka1delta (deletion, cell viability assay) PMID:34984977
- moe1 (translation initiation factor eIF3d): moe1delta (deletion, cell viability assay) PMID:34984977
- wdr44 (WD repeat-containing protein): wdr44delta (deletion, cell viability assay) PMID:34984977
- php5 (CCAAT-binding factor complex histone fold subunit Php5): php5delta (deletion, cell viability assay) PMID:34984977
- ncRNA.1343 (ncRNA): ncRNA-1343delta (deletion, cell growth assay) PMID:34984977
- tor1 (TORC2 serine/threonine protein kinase Tor1): tor1delta (deletion, cell viability assay) PMID:34984977
- kgd1 (alpha-ketoglutarate dehydrogenase): kgd1delta (deletion, cell viability assay) PMID:34984977
- tif310 (translation initiation factor eIF3j (p35)): tif310delta (deletion, cell viability assay) PMID:34984977
- SPOM_SPAC227.17C (uncharacterized protein): rea1delta (deletion, cell viability assay) PMID:34984977
- reb1 (RNA polymerase I transcription termination factor/ RNA polymerase II transcription factor Reb1): reb1delta (deletion, cell viability assay) PMID:34984977
- dbl2 (DNA recombination protein Dbl2): dbl2delta (deletion, cell viability assay) PMID:34984977
- SPOM_SPAC27E2.03C (Obg-like ATPase): ola1delta (deletion, cell viability assay) PMID:34984977
- bot1 (mitochondrial ribosomal protein subunit S45): bot1delta (deletion, cell viability assay) PMID:34984977
- rrf1 (translation termination factor Rrf1): rrf1delta (deletion, cell growth assay) PMID:34984977
- pef1 (cyclin-dependent protein kinase Pho85/PhoA-like Pef1): pef1delta (deletion, cell viability assay) PMID:34984977
- SPOM_SPNCRNA.941 (ncRNA): SPNCRNA.236delta145-922 (partial_nucleotide_deletion, cell growth assay) PMID:34984977
- sck2 (serine/threonine protein kinase S6K family Sck2): sck2delta (deletion, cell growth assay) PMID:34984977
- rps2402 (40S ribosomal protein eS24): rps2402delta (deletion, cell viability assay) PMID:34984977
- int6 (translation initiation factor): int6delta (deletion, cell viability assay) PMID:34984977
- elp1 (elongator subunit Iki3): elp1delta (deletion, cell viability assay) PMID:34984977

Phenotype: resistance to hydroxyurea and methyl methanesulfonate
An increased chemical resistance phenotype observed in the vegetative growth phase of the life cycle in which cells grow in the presence of higher concentrations of hydroxyurea and methyl methanesulfonate than normal.
Identifier: FYPO:0009050
Synonyms: resistance to hydroxyurea and methyl methanesulfonate during vegetative growth; resistance to hydroxyurea and methyl methanesulfonate in combination; resistant to hydroxyurea and methyl methanesulfonate
Parent terms: is a increased resistance to chemical during vegetative growth
